PMC2922518__F1
Homo sapiens, Harmonizome dataset PFOCR Pathway Figure Associations 2024

Schematic illustration depicting the cellular pathways that lead to eIF4E activation and phosphorylation by Mnk1/2 (Pathway Figure Optical Character Recognition, )

Study: PMC2922518
Link: https://pfocr.wikipathways.org/figures/PMC2922518__F1.html
Set type: pathway
Association: protein-pathway associations extracted from figures in published literature
Measurement: association by literature curation

Genes (11):
CCL2 CCL7 EIF4E ELF3 MCL1 MMP3 MMP9 PTEN RHEB TSC1 TSC2
